# GS 39783

Organism: Homo sapiens
Source: Probes & Drugs

Targets (14):
- CYP1A2 (cytochrome P450 family 1 subfamily A member 2): biochemical pActivity 5.4
- CYP2C19 (cytochrome P450 family 2 subfamily C member 19): biochemical pActivity 5.3
- CYP2C9 (cytochrome P450 family 2 subfamily C member 9): biochemical pActivity 5.7
- GABBR1 (gamma-aminobutyric acid type B receptor subunit 1): allosteric modulator; biochemical pActivity 4.68
- GABBR2 (gamma-aminobutyric acid type B receptor subunit 2): allosteric modulator; biochemical pActivity 4.68
- GRM5 (glutamate metabotropic receptor 5): neutral; biochemical pActivity 6.27
- KCTD12 (potassium channel tetramerization domain containing 12): allosteric modulator; biochemical pActivity 4.68
- KCTD16 (potassium channel tetramerization domain containing 16): allosteric modulator; biochemical pActivity 4.68
- KCTD8 (potassium channel tetramerization domain containing 8): allosteric modulator; biochemical pActivity 4.68
- KMT2A (lysine methyltransferase 2A): biochemical pActivity 4.4
- LEF: biochemical pActivity 5.0
- MEN1 (menin 1): biochemical pActivity 4.4
- SLC6A2 (solute carrier family 6 member 2): biochemical pActivity 6.65
- SLC6A3 (solute carrier family 6 member 3): biochemical pActivity 5.7
